# PMC5728719-elife-28415-fig2-data1.xlsx-11 Front V 13 Front DE Up txt-Name

Organism: Homo sapiens
Source: Enrichr library Rummagene signatures
Set type: gene sets mined from supplementary tables of open-access papers
Resource: https://rummagene.com/

Labelled up (247):
SYT6 LINC02210-CRHR1 UBXN11 DRP2 SLC14A2 MATN1 CCDC198 DACT2 ADARB2 LRRC17 HRH3 PTX3 MLC1 APC2 OTOGL CA13 CAPN8 FMN2 DCHS1 CNGA2 PTPN6 FMOD R3HDML AGMO TOGARAM2
CFAP70 HOXD3 PHC3 ZBTB20 GPM6A PTPRQ MDGA2 FFAR4 MOXD1 RBP7 FGD4 DBX1 SLITRK5 PAX3 CEL ADCY7 HRH1 PSD2 SLCO4A1 EGF PKIB FZD10 ZDHHC15 CASQ2 WSCD2
PNOC HNF1A ELFN2 RNF212 NFATC2 OPTC SUSD3 SCIN ABCA4 PAPPA SYT8 PSCA MARVELD3 NANOGP8 CHMP4C STARD4 BICDL1 ATP7B BCL2L14 AGT PPFIA4 PODXL2 WNT7B ELF3 ANKRD33B
HBG1 METRN RRAD TAL2 CHRNA9 CNTN1 TNNT3 ENTPD3 LGALS3 HCN2 TRPV4 PLS1 PPM1J WDR72 MGP SNAP91 NMUR1 MEOX2 CAV3 CHODL GAL3ST1 ZPLD1 AMPH KLHL25 LAMC2
LTK RPH3A C1S HPX ZIC3 GRIFIN FAM81A ANKFN1 BCO2 SLC6A11 ZIC1 NTRK2 ZBBX ZNF488 RGCC SSTR2 PLXNA4 RASGEF1C GDF10 FHAD1 FAM13C FYB2 BMX CLPB AXDND1
BRINP3 KSR2 RGR BCL11A ST18 CYP26A1 USF1 GRM5 PPP2R2C ERBB4 SLCO2A1 MLPH COL7A1 RUSC2 PPP1R1C DRAXIN FABP7 GPR139 MTTP PADI3 ABTB2 MAMDC2 CELSR2 CCNA1 KIT
ADGB MC5R NANOGP1 PLP1 XK KLHDC7A RHBDL1 SOX10 MAP3K15 HS3ST6 GPR151 TAFA1 TBX6 TMEM255B PROC MC1R CEP126 SYN3 NANOG KCNS1 EPHA4 RTN4RL1 HTRA3 CDH7 PTN
SNCA MSX1 ANKRD29 CRHR1 NXNL1 KCND2 KCNQ3 CFAP65 MAP6 MEIG1 SEZ6L TM6SF2 NPTX1 LMX1A GJB1 FAH RGS22 GABRA6 FAM181A GBE1 HABP2 NR4A3 HBG2 PRDM12 AMZ1
SLC4A5 TRPM8 IL13RA2 CA12 CD83 HBZ GNAO1 BBOF1 KRT222 AGXT2 GSG1L APOH GC IL20RA MYO3B CAB39L SH2D4B RPRML OLIG3 SCUBE2 FADS6 CRYBA4 NR4A2 ENO2 KCNA4
ATP10B AGBL1 MAPK8IP1 CDH20 SPAM1 BPIFB3 TRAT1 CLVS1 SCRG1 SHISA3 CDH6 HBE1 GRIA4 TMC3 PTPN5 PRKAA2 DOCK8 CALB1 STK32A NRAP JAM2 RASD2

Study: PMC5728719
